PE(18:0/14:0)
Homo sapiens, Harmonizome dataset HMDB Metabolites of Enzymes

Link: http://www.hmdb.ca/metabolites/HMDB08986
Set type: metabolite
Association: protein-metabolite associations by manual literature curation
Measurement: association by literature curation

Genes (42):
ATP9A, ATP10A, PLA2G5, PLD4, ABHD4, ATP8B1, PLA2G2E, PLTP, PLA2G4A, ATP11A, ATP10D, PLA2G2D, PLSCR4, CEPT1, PLD3, ATP8B3, ATP8B4, PLD1, ATP10B, SELENOI, PLA2G4B, ATP11C, ATP8B2, PLSCR1, PISD,
PLA2G2F, ATP8A2, PLD2, PLSCR2, PLSCR5, ATP8A1, PLA2G1B, PEBP1, PLA2G10, PEMT, PLSCR3, PLA2G6, NAPEPLD, PLA2G3, PEBP4, PLA2G12B, ATP11B
